Transcription factor: GLI1 (GLI family zinc finger 1)
Species: Homo sapiens
Database: DoRothEA, low-confidence levels D and E
Confidence scale: A (highest, curated) to E (lowest, predicted from motifs or co-expression)

Confidence D, negative mode of regulation (29):
PRKCH, JUP, MYC, FOXA1, SYNM, EMB, KIDINS220, GOSR1, FAS, SGK1, TSC22D1, KANK1, ALCAM, EGR2, MMP13, CCPG1, H2AX, GATM, DNAJB9, DARS2, TOM1, N.A, MTUS1, PDE4B, MYO1E,
TNFRSF10B, SH3GLB1, SLIT2, NTRK2

Confidence D, positive mode of regulation (53):
ASIC2, NPM1, GLI2, MTSS1, SOX9, TP53, S100A7, BNC1, AKT1, WNT2, FOXA2, TST, BHLHE41, SMAD4, CXCR4, CP, RGS16, SFRP1, USP7, NKX2-8, H19, S100A9, MGMT, CCND2, IGFBP6,
HHIP, CDK2, MYO15A, BMP4, MUC5AC, PDGFRA, NPDC1, SOCS1, WNT9A, JUN, WNT10B, PTCH1, PVR, IL1R2, CCN1, ITIH3, DRG2, PLTP, WNT2B, WNT4, BCL2, SPP1, MYCL, SLC19A1, PRPSAP1,
TH, PTCH2, WNT5A
